germline
Homo sapiens, Harmonizome dataset GeneRIF Biological Term Annotations

Set type: biological term
Association: gene-biological term associations from literature-supported statements describing functions of genes
Measurement: association by literature curation

Genes (304):
ACTN4, ADRB2, AGO1, AIP, ALK, AMER1, ANGPT1, ANGPT2, APC, APOA1, APOBEC3A, APOBEC3B, AR, ARID5B, ARL11, ASXL1, ATM, ATP2A2, AXIN2, BABAM1, BAP1, BARD1, BCCIP, BLOC1S3, BMPR1A,
BMPR2, BRAF, BRCA1, BRCA2, BRD7, BRIP1, CASR, CBL, CCM2, CD14, CD40, CD44, CDC73, CDH1, CDK4, CDKN1A, CDKN1B, CDKN2A, CDKN2B, CDKN2C, CEBPA, CEBPE, CHD7, CHEK2, CLSPN,
COL18A1, COMT, CREBBP, CTAGE1, CTNNA1, CTNNB1, CYBB, CYLD, CYP19A1, CYP1B1, CYP21A2, DAZL, DEFB4A, DICER1, DIS3L2, DMBT1, DND1, DOK1, DPPA3, DUX4L1, E2F3, EGFR, ELANE, EP300, EPAS1,
EPCAM, EPHB2, ERBB2, ERBB4, ESR1, ETV6, F5, F8, FANCA, FAS, FASLG, FASN, FBXW7, FCGR3A, FEN1, FGD1, FGFR2, FGFR3, FGFR4, FH, FLCN, FLVCR2, FOXP3, FSHR, FZD4,
GATA2, GATA4, GJA1, GJA5, GNA11, GSTM1, GSTP1, GSTT1, HAND1, HFM1, HIF1A, HNF1A, HNF1B, HOXB13, HPN, HRAS, HSD17B1, HSD17B2, ID4, IDH1, IDH2, IGF1R, IGF2-AS, IGF2R, IGHE,
IKZF1, IL32, IL4, IL4R, INHBA, JAK2, JAK3, KCNJ5, KCNQ1OT1, KERA, KIF1B, KIF21A, KIT, KLF6, KLK3, KLLN, KMT2C, KRAS, KRIT1, KRT17, L3MBTL1, LAMB3, LEMD3, LGALS3, LHX4,
LMO2, LUM, LZTR1, LZTS1, MAD2L1, MADD, MAGEA3, MAGEA6, MALT1, MAP2K1, MAP2K2, MAX, MC1R, MDM2, MEN1, MET, MGMT, MIR125A, MITF, MKI67, MLH1, MRE11, MSH2, MSH6, MT-TL1,
MTHFR, MUC19, MUTYH, MYC, MYCN, MYH8, NBN, NCF4, NF1, NKAIN2, NKX2-5, NKX3-1, NLRP3, NLRP7, NOD2, NOS3, NOTCH1, NPM1, NQO1, NRAS, OGG1, OPN3, PALB2, PDCD10, PDE11A,
PDGFRA, PDK1, PDK2, PEBP1, PHOX2B, PIGT, PIK3CA, PKD1, PKD2, PMS2, POLB, POLD1, POLE, PPARG, PPP2R2A, PRF1, PRKAA1, PRKACA, PRKAR1A, PRKCSH, PRKN, PRLR, PSEN2, PTCH1, PTEN,
PTPN1, PTPN11, PTPRD, PTPRG, PTTG1, RAD50, RAD51, RAD51C, RAD51D, RAD52, RAD54L, RAF1, RASAL1, RASSF1, RB1, RBL1, RET, RHNO1, RNASEL, RNF31, RP1, RUNX1, RUNX3, RYR1, SBF2,
SCN1A, SDHA, SDHAF2, SDHB, SDHC, SDHD, SEC63, SFTPA2, SH2D1A, SH3BP2, SHH, SIAE, SIPA1, SLC29A3, SLCO1B1, SLX4, SMAD4, SMARCA4, SMARCB1, SNAI1, SOS1, SPI1, STAT3, STK11, SUFU,
SULT2B1, TERT, TET2, TGFB2, TGFBR1, THRB, TMEM127, TNC, TP53, TP73, TPMT, TRA, TRAF3, TRB, TSC2, TSG101, TSHR, TTF1, TYMS, VDR, VEGFA, VHL, VIM, WNT5B, WRN,
WT1, XBP1, XRCC1, ZBTB16
